HIST2H3PS2
Homo sapiens, Enrichr library BioPlex 2017

Set type: proteins that physically interact with the named protein or belong to its complex
Resource: http://bioplex.hms.harvard.edu/

Genes (20):
APLF, H2AX, MACROH2A2, H3C1, HERC3, NASP, CCNYL1, CDX1, P2RY8, COX6B1, SGO2, MACROD1, LACC1, HSPA8, HSD3B2, CDK15, RRP7A, ZNF428, CENPA, WDR76
